GO term: axon
Species: Caenorhabditis elegans
Database: Gene Ontology annotations
Description: The long process of a neuron that conducts nerve impulses, usually away from the cell body to the terminals and varicosities, which are sites of storage and release of neurotransmitter.
Identifier: GO:0030424
Parent terms: is a neuron projection
Child terms with annotated genes: main axon (7); distal axon (25); axon cytoplasm (19)
Aspect: cellular component
Evidence codes: IBA biological aspect of ancestor; IDA direct assay; IEA electronic annotation; NAS non-traceable author statement

Genes annotated directly (108):
- pcm-1 (Protein-L-isoaspartate O-methyltransferase): located in, IDA PMID:18977240
- klp-4 (Kinesin motor domain-containing protein): located in, IDA PMID:22855524
- pkd-2 (Polycystin-2): located in, IDA PMID:11553327; IDA PMID:15563610; IEA
- ebax-1 (SWIM-type domain-containing protein): located in, IDA (part of mechanosensory neuron; part of GABAergic neuron) PMID:24012004
- unc-10 (Rab-3-interacting molecule unc-10): located in, IDA PMID:11559854
- syd-2 (Liprin-alpha): located in, IDA PMID:10517634
- osm-10 (Major sperm protein): located in, IDA PMID:10066248
- sad-1 (Serine/threonine kinase SAD-1): located in, IDA PMID:11182085
- rab-10 (Ras-related protein Rab-10): located in, IDA PMID:23100538
- rig-6 (Contactin rig-6): is active in, IBA | located in, IDA PMID:23123963; IEA
- unc-16 (JNK-interacting protein): located in, IDA PMID:11738026
- cccp-1 (CARD domain-containing protein): located in, IDA PMID:24698274
- dgk-1 (Diacylglycerol kinase): located in, IDA PMID:10677040
- pdk-1 (3-phosphoinositide-dependent protein kinase 1): located in, IDA PMID:10364160
- dyf-3 (Clusterin-associated protein 1 homolog): located in, IDA PMID:15713455; IEA
- seb-3 (G_PROTEIN_RECEP_F2_4 domain-containing protein): located in, IDA PMID:22853648
- npr-1 (Neuropeptide receptor npr-1): located in, IDA PMID:12410311
- gpa-13 (Guanine nucleotide-binding protein alpha-13 subunit): located in, IDA PMID:15342507
- jnk-1 (Stress-activated protein kinase jnk-1): located in, IDA PMID:10393177; IEA
- akt-1 (Serine/threonine-protein kinase akt-1): located in, IDA PMID:9716402
- dyn-1 (Dynamin): located in, IDA PMID:9802908
- ddr-2 (Discoidin domain-containing receptor tyrosine kinase B): located in, IDA PMID:27984580; IDA PMID:31371405; IEA
- rpm-1 (E3 ubiquitin-protein ligase rpm-1): located in, IDA PMID:10839354; IDA PMID:17698012; IEA
- mau-2 (Maternal uncoordinated protein 2): located in, IDA PMID:15539489
- unc-80 (Protein unc-80): is active in, IBA | located in, IDA PMID:18336069
- ptl-1 (Microtubule-associated protein): located in, IDA PMID:21569846
- tns-1 (Tensin homolog): located in, IDA PMID:31109965; IEA
- rig-3 (Neuronal immunoglobulin domain-containing protein rig-3): is active in, IBA | located in, IDA PMID:21745641; IEA
- cyy-1 (Cyclin-Y): located in, IDA PMID:20510931; NAS PMID:20510931; IEA
- vem-1 (Protein vem-1): located in, IDA PMID:15483120; IEA
- sel-10 (F-box/WD repeat-containing protein sel-10): located in, IDA PMID:17626846; IEA
- sru-38 (Serpentine Receptor, class T): located in, IDA (part of AWB) PMID:24646679
- aak-2 (5'-AMP-activated protein kinase catalytic subunit alpha-2): located in, IDA PMID:18408008
- kin-10 (Casein kinase II subunit beta): located in, IDA PMID:16481400; IEA
- daf-18 (Phosphatidylinositol 3,4,5-trisphosphate 3-phosphatase and dual-specificity protein phosphatase daf-18): located in, IDA PMID:16950159; IEA
- klp-6 (Kinesin-like protein): located in, IDA PMID:15753033
- rund-1 (RUN domain-containing protein): located in, IDA PMID:24698274
- cpx-1 (Putative complexin-1): located in, IDA PMID:21215634; IEA
- qui-1 (Protein qui-1): located in, IDA PMID:14988722; IEA
- cam-1 (Tyrosine-protein kinase receptor cam-1): is active in, IBA | located in, IDA PMID:10476968; IEA
- inpp-5K (Inositol polyphosphate 5-phosphatase): located in, IDA PMID:19781942
- mig-13 (Abnormal cell migration protein 13): located in, IDA PMID:10412978; IEA
- unc-6 (Netrin unc-6): located in, IDA PMID:8562088; IEA
- supr-1 (SUPpressor of Rpm-1): located in, IDA PMID:25194163
- sax-1 (Serine/threonine-protein kinase sax-1): located in, IDA PMID:10982409
- egl-21 (Carboxypeptidase E): located in, IDA PMID:12657671; IEA
- pin-2 (LIM domain-containing protein pin-2): located in, IDA PMID:9885243
- cdk-5 (Cyclin-dependent-like kinase 5): located in, IDA PMID:20510931
- pct-1 (Cyclin-dependent kinase 17): located in, IDA PMID:20510931; NAS PMID:20510931; IEA
- unc-119 (Protein unc-119): located in, IDA PMID:11641230
- asna-1 (ATPase asna-1): located in, IDA PMID:17289575
- unc-69 (Short coiled-coil protein;Short coiled-coil protein homolog): located in, IDA PMID:16725058
- hen-1 (HEsitatioN behavior): located in, IDA PMID:12062106
- tdc-1 (Tyrosine decarboxylase): located in, IDA PMID:15848803; IEA
- cho-1 (High-affinity choline transporter 1): located in, IDA PMID:16763028
- dyc-1 (Dystrophin-like protein 1): located in, IDA PMID:18094057
- cil-7 (CILiary localization): located in, IDA PMID:26041936
- syg-1 (Ig-like domain-containing protein;Synaptogenesis protein syg-1): located in, IDA PMID:12628183; IEA
- tax-6 (Serine/threonine-protein phosphatase 2B catalytic subunit): located in, IDA PMID:11879652; IEA
- nlg-1 (Carboxylesterase type B domain-containing protein;Neuroligin-1): located in, IDA PMID:18255029
- unc-64 (Syntaxin-1A homolog): located in, IDA PMID:9614171; IEA
- gpa-5 (Guanine nucleotide-binding protein alpha-5 subunit): located in, IDA PMID:15342507
- unc-51 (Serine/threonine-protein kinase unc-51): located in, IDA PMID:20392746
- abi-1 (SH3 domain-containing protein): located in, IDA PMID:19168673
- vab-1 (Ephrin receptor 1): located in, IDA PMID:9506518
- mpz-1 (PDZ domain-containing protein): located in, IDA (part of nerve ring neuron) PMID:22363657
- rack-1 (Small ribosomal subunit protein RACK1): located in, IDA PMID:21124943
- unc-4 (Homeobox protein unc-4): located in, IDA PMID:11245684
- eat-20 (Abnormal pharyngeal pumping eat-20): located in, IDA PMID:10655217
- dkf-1 (Serine/threonine-protein kinase dkf-1): located in, IDA PMID:16613841
- mec-4 (Degenerin mec-4): located in, IDA PMID:24567339; IEA
- daf-2 (Insulin-like receptor subunit beta;Protein kinase domain-containing protein;receptor protein-tyrosine kinase): is active in, IBA | located in, IDA PMID:25035490; IEA
- trx-1 (Thioredoxin-1): located in, IDA PMID:16387300
- tsp-17 (Tetraspanin-17): located in, IDA PMID:25474638; IEA
- slo-2 (RCK N-terminal domain-containing protein): located in, IDA PMID:10564810
- gpa-2 (Guanine nucleotide-binding protein alpha-2 subunit): located in, IDA PMID:15342507
- hyl-1 (Ceramide synthase hyl-1;TLC domain-containing protein): located in, IDA PMID:23223309
- tir-1 (ADP-ribosyl cyclase/cyclic ADP-ribose hydrolase;NAD(+) hydrolase tir-1;Sterile alpha and TIR motif-containing protein 1): located in, IDA PMID:23505381
- casy-1 (Calsyntenin C-terminal domain-containing protein;Secreted calsyntenin-1): located in, IDA PMID:25035490; IEA
- pak-1 (Serine/threonine-protein kinase pak-1): located in, IDA PMID:9535804; IEA
- gpa-6 (Guanine nucleotide-binding protein alpha-6 subunit): located in, IDA PMID:15342507
- unc-31 (Calcium-dependent secretion activator): located in, IDA PMID:17553987
- rac-2 (Ras-related protein rac-2): located in, IDA PMID:12506000
- bra-1 (MYND-type domain-containing protein): located in, IDA PMID:11353865
- cat-2 (Biopterin-dependent aromatic amino acid hydroxylase family profile domain-containing protein;Tyrosine 3-monooxygenase): is active in, IBA | located in, IDA PMID:10896158; IEA
- sphk-1 (Sphingosine kinase 1): located in, IDA (part of cholinergic neuron; part of DA neuron) PMID:22588719; IDA PMID:24929359; IEA
- let-92 (Serine/threonine-protein phosphatase 2A catalytic subunit): located in, IDA PMID:20392746; IEA
- unc-104 (Kinesin-like protein unc-104): located in, IDA PMID:11356862; IDA PMID:21079789; IDA PMID:21569846; IEA
- glo-4 (X-linked retinitis pigmentosa GTPase regulator homolog): located in, IDA PMID:17698012
- gpa-3 (Guanine nucleotide-binding protein alpha-3 subunit): located in, IDA PMID:15342507
- fbxl-1 (F-box/LRR-repeat protein fbxl-1): located in, IDA; IEA
- unc-18 (Acetylcholine regulator unc-18): located in, IDA PMID:11245684; IEA
- cla-1 (Protein clarinet): is active in, IBA | located in, IEA
- efn-4 (Ephrin-4): located in, IDA PMID:12403719
- unc-43 (Calcium/calmodulin-dependent protein kinase II association-domain domain-containing protein;Calcium/calmodulin-dependent protein kinase type II): is active in, IBA | located in, IEA
- kin-3 (Casein kinase II subunit alpha): located in, IDA PMID:16481400; IEA
- snb-1 (Synaptobrevin-1): located in, IDA PMID:17698012
- jkk-1 (Dual specificity mitogen-activated protein kinase kinase jkk-1): located in, IDA PMID:10393177; IEA
- fmi-1 (Cadherin EGF LAG seven-pass G-type receptor fmi-1): located in, IDA PMID:20876647; IEA
- tiam-1 (DH domain-containing protein): located in, IDA PMID:22570618
- dyf-5 (Serine/threonine-protein kinase dyf-5): located in, IDA PMID:17420466; IEA
- unc-79 (Uncoordinated protein 79): located in, IDA PMID:18336069
- mec-12 (Detyrosinated tubulin alpha-3 chain): located in, IDA PMID:20829795
- gar-2 (G-protein coupled receptors family 1 profile domain-containing protein;Muscarinic acetylcholine receptor gar-2): located in, IDA PMID:18614679; IEA
- nsy-4 (Clc-like protein): located in, IDA PMID:16880124
- egl-3 (Neuroendocrine convertase 2): located in, IDA PMID:11717360; IEA
- unc-1 (Band 7 domain-containing protein;Protein unc-1): located in, IDA PMID:11287347
- unc-76 (MitMem_reg domain-containing protein;UNC-76): is active in, IBA | located in, IDA PMID:16725058; IDA PMID:9096408

Genes annotated directly: located in, IEA (45):
- odr-4 (Odorant response abnormal protein 4)
- egl-9 (Hypoxia-inducible factor prolyl hydroxylase)
- fax-1 (Nuclear hormone receptor family member fax-1)
- ddr-1 (Discoidin domain-containing receptor A)
- plr-1 (putative E3 ubiquitin-protein ligase plr-1)
- zyx-1 (Zyxin)
- unc-33 (Amidohydrolase-related domain-containing protein;Protein unc-33)
- uev-3 (UBC core domain-containing protein;Ubiquitin-conjugating enzyme E2 )
- elt-1 (GATA-type domain-containing protein;Transcription factor elt-1)
- ptrn-1 (Patronin (microtubule-binding protein) homolog)
- maph-1.1 (Microtubule-associated protein homolog maph-1.1)
- flp-14 (KHEYLRF-amide 4)
- dlk-1 (Mitogen-activated protein kinase kinase kinase dlk-1)
- atg-13 (Autophagy-related protein 13 homolog)
- ida-1 (Receptor-type tyrosine-protein phosphatase-like ida-1)
- cebp-1 (CCAAT/enhancer-binding protein homolog 1)
- glp-1 (glp-1/Notch intracellular domain)
- bam-2 (Neurexin-related protein bam-2)
- pag-3 (Zinc finger protein GFI1 homolog pag-3)
- bec-1 (Beclin homolog)
- sumv-1 (Protein sumv-1)
- mec-6 (Mechanosensory abnormality protein 6)
- egl-8 (1-phosphatidylinositol 4,5-bisphosphate phosphodiesterase;1-phosphatidylinositol 4,5-bisphosphate phosphodiesterase beta egl-8;Phosphoinositide phospholipase C)
- ttx-3 (LIM/homeobox protein ttx-3)
- tub-1 (Tubby protein homolog 1)
- oig-1 (Immunoglobulin domain-containing protein oig-1)
- pef-1 (Serine/threonine-protein phosphatase with EF-hands pef-1)
- rae-1 (mRNA export factor rae-1)
- acc-4 (Acetylcholine-gated ion channel acc-4;Ligand-Gated ion Channel)
- rsks-1 (Ribosomal protein S6 kinase beta)
- gcy-28 (Receptor-type guanylate cyclase gcy-28)
- dsc-1 (Homeobox protein dsc-1)
- selt-1.2 (Thioredoxin reductase-like selenoprotein T homolog selt-1.2)
- nsy-1 (Mitogen-activated protein kinase kinase kinase nsy-1;mitogen-activated protein kinase kinase kinase)
- kvs-4 (BTB domain-containing protein;putative voltage-gated potassium channel subunit kvs-4)
- ttll-11 (Tubulin polyglutamylase ttll-11)
- madd-4 (Protein madd-4)
- kpc-1 (Furin-like protease kpc-1)
- tac-1 (Transforming acid coiled-coil-containing protein 1)
- pmk-3 (Mitogen-activated protein kinase pmk-3;mitogen-activated protein kinase)
- pat-6 (Paralyzed arrest at two-fold protein 6)
- cdka-1 (Cyclin-dependent kinase 5 activator 1)
- strd-1 (STE20-related kinase adapter protein strd-1)
- gars-1 (Glycine--tRNA ligase)
- lgc-46 (putative ligand-gated ion channel 46)

Genes annotated directly: is active in, IBA (26):
- zig-1 (Zwei Ig domain protein zig-1)
- snt-1 (C2 domain-containing protein;Synaptotagmin-1)
- zig-3 (Zwei Ig domain protein zig-3)
- T27E4.1 (C2 domain-containing protein)
- hot-9 (Homolog of Odr-2 (Two))
- hot-5 (Homolog of Odr-2 (Two))
- gur-3 (Gustatory receptor family protein 3)
- dat-1 (Sodium-dependent dopamine transporter)
- egl-47 (putative G-protein coupled receptor egl-47)
- snt-4 (C2 domain-containing protein)
- hot-4 (Homolog of Odr-2 (Two))
- ret-1 (Reticulon-like protein)
- hot-3 (Homolog of Odr-2 (Two))
- ncam-1 (NCAM (neural cell adhesion molecule) homolog)
- sax-3 (Protein sax-3)
- hot-8 (Protein quiver)
- snt-3 (C2 domain-containing protein)
- snt-6 (C2 domain-containing protein)
- hot-2 (Homolog of Odr-2 (Two))
- lite-1 (High-energy light unresponsive protein 1)
- wrk-1 (Ig-like domain-containing protein)
- zig-11 (Ig-like domain-containing protein)
- snt-5 (C2 domain-containing protein)
- dnc-1 (Dynactin subunit 1;Dynein associated protein domain-containing protein)
- DH11.5 (C2 domain-containing protein)
- snt-2 (Synaptotagmin 2)

Complexes and other annotated entities (1):
- CyclinY-CDK17 complex: located in, NAS PMID:20510931

Further genes annotated to more specific terms (29):
- dli-1 (Dynein light intermediate chain)
- hum-7 (Unconventional myosin-IXa-like)
- rhgf-1 (Guanine nucleotide exchange factor)
- arl-8 (ADP-ribosylation factor-like protein 8B)
- klp-20 (Kinesin-like protein klp-20)
- apd-3 (AP-3 complex subunit delta;AP-3 complex subunit delta domain-containing protein)
- unc-13 (Phorbol ester/diacylglycerol-binding protein unc-13;Protein kinase C)
- unc-116 (Kinesin heavy chain)
- unc-5 (Netrin receptor unc-5)
- chdp-1 (Calponin homology domain-containing protein)
- cat-1 (Major facilitator superfamily (MFS) profile domain-containing protein)
- ani-1 (Anillin-like protein 1)
- mig-10 (Abnormal cell migration protein 10)
- sec-8 (Exocyst complex component 4)
- C34F6.10 (Fibronectin type-III domain-containing protein)
- Y67A10A.7 (Armadillo repeat-containing domain-containing protein)
- unc-17 (Vesicular acetylcholine transporter unc-17)
- shw-1 (BTB domain-containing protein)
- dnj-14 (J domain-containing protein)
- T14E8.2 (uncharacterized protein)
- arp-11 (Actin-related protein 10)
- lis-1 (Lissencephaly-1 homolog)
- mps-1 (MiRP K channel accessory Subunit)
- shw-3 (BTB domain-containing protein)
- arl-13 (ADP-ribosylation factor-like protein 13B)
- unc-40 (Netrin receptor unc-40)
- dhc-1 (Dynein heavy chain, cytoplasmic)
- lev-10 (CUB domain-containing protein)
- egl-36 (Potassium voltage-gated channel protein egl-36)
